Organism: Drosophila melanogaster
Source: TFLink, small- and large-scale evidence

Targets (2):
- CG11093-RA
- fuss (fussel)

Transcription factor: Pcl (Polycomblike)
